Organism: Mus musculus
Source: miEAA, GO Annotations indirect mature

microRNAs (32):
- mmu-miR-1187
- mmu-miR-1942
- mmu-miR-27a-3p
- mmu-miR-297a-5p
- mmu-miR-297b-5p
- mmu-miR-297c-5p
- mmu-miR-329-3p
- mmu-miR-343
- mmu-miR-3473c
- mmu-miR-362-3p
- mmu-miR-466a-5p
- mmu-miR-466b-5p
- mmu-miR-466c-5p
- mmu-miR-466d-5p
- mmu-miR-466e-5p
- mmu-miR-466f-3p
- mmu-miR-466h-5p
- mmu-miR-466i-3p
- mmu-miR-466i-5p
- mmu-miR-466j
- mmu-miR-466k
- mmu-miR-466l-5p
- mmu-miR-466m-5p
- mmu-miR-466n-5p
- mmu-miR-466o-5p
- mmu-miR-466p-5p
- mmu-miR-466q
- mmu-miR-467f
- mmu-miR-511-3p
- mmu-miR-669c-3p
- mmu-miR-669m-5p
- mmu-miR-6908-3p

microRNA set: regulation of mitochondrial translation (GO:0070129)
